# proximal/distal axis specification (GO:0009946)

Organism: Mus musculus
Source: miEAA, GO Annotations indirect mature

microRNAs (1):
mmu-miR-3109-3p
